Therapeutic Target Database, literature-reported target

Drugs by highest clinical status
Preclinical: (R)-PFI-2 (inhibitor)

Function: H3 'Lys-4' methylation represents a specific tag for epigenetic transcriptional activation. Plays a central role in the transcriptional activation of genes such as collagenase or insulin. Recruited by IPF1/PDX-1 to the insulin promoter, leading to activate transcription. Has also methyltransferase activity toward non-histone proteins such as p53/TP53, TAF10, and possibly TAF7 by recognizing and binding the [KR]-[STA]-K in substrate proteins. Monomethylates 'Lys-189' of TAF10, leading to increase the affinity of TAF10 for RNA polymerase II. Monomethylates 'Lys-372' of p53/TP53, stabilizing p53/TP53 and increasing p53/TP53-mediated transcriptional activation. Histone methyltransferase that specifically monomethylates 'Lys-4' of histone H3.
EC number: EC 2.1.1.43
Class: Methyltransferase
Synonyms: SET9; SET7/9; SET7; SET domain-containing protein 7; Lysine N-methyltransferase 7; KMT7; KIAA1717; Histone H3-K4 methyltransferase SETD7; H3-K4-HMTase SETD7
Gene: SETD7
Target: Histone-lysine N-methyltransferase SETD7 (SETD7)
